Ullrich congenital muscular dystrophy 1B
Rattus norvegicus, Rat Genome Database disease ontology annotations

An Ullrich congenital muscular dystrophy characterized by generalized muscle weakness and striking hypermobility of distal joints in conjunction with variable contractures of more proximal joints and normal intelligence that has material basis in homozygous, compound heterozygous, or heterozygous mutation in the COL6A2 gene on chromosome 21q22.

Identifier: DOID:0060942
Synonyms: UCMD1B
Parent terms: is a Ullrich congenital muscular dystrophy
Evidence codes: ISO sequence orthology

Genes annotated directly (1):
- Col6a2 (collagen type VI alpha 2 chain): ISO from OMIM; ISO from ClinVar PMID:11381124
